# CEP57L1

Organism: Homo sapiens
Source: miEAA, NPInter mature

microRNAs (5):
- hsa-miR-129-2-3p
- hsa-miR-452-3p
- hsa-miR-4676-3p
- hsa-miR-542-3p
- hsa-miR-892c-3p
